Organism: Homo sapiens
Source: Enrichr library DisGeNET
Set type: genes associated with a disease
Resource: https://www.disgenet.org

Genes (73):
- ABCA12 (ATP binding cassette subfamily A member 12)
- ABCC11 (ATP binding cassette subfamily C member 11)
- ABCC8 (ATP binding cassette subfamily C member 8)
- ALOX12B (arachidonate 12-lipoxygenase, 12R type)
- ALOXE3 (arachidonate epidermal lipoxygenase 3)
- AQP6 (aquaporin 6)
- CAMP (cathelicidin antimicrobial peptide)
- CASP1 (caspase 1)
- CD38 (CD38 molecule)
- CERS3 (ceramide synthase 3)
- CFTR (CF transmembrane conductance regulator)
- CHI3L1 (chitinase 3 like 1)
- CLEC7A (C-type lectin domain containing 7A)
- CXCL8 (C-X-C motif chemokine ligand 8)
- DDB2 (damage specific DNA binding protein 2)
- DEFB1 (defensin beta 1)
- ERCC2 (ERCC excision repair 2, TFIIH core complex helicase subunit)
- ERCC3 (ERCC excision repair 3, TFIIH core complex helicase subunit)
- ERCC4 (ERCC excision repair 4, endonuclease catalytic subunit)
- ERCC5 (ERCC excision repair 5, endonuclease)
- ERCC6 (ERCC excision repair 6, chromatin remodeling factor)
- FLG (filaggrin)
- GJB2 (gap junction protein beta 2)
- GJB6 (gap junction protein beta 6)
- IKBKG (inhibitor of nuclear factor kappa B kinase regulatory subunit gamma)
- IL10 (interleukin 10)
- IL12B (interleukin 12B)
- IL13RA2 (interleukin 13 receptor subunit alpha 2)
- IL17A (interleukin 17A)
- IL1B (interleukin 1 beta)
- IL23A (interleukin 23 subunit alpha)
- IL24 (interleukin 24)
- IL6 (interleukin 6)
- IRAK1 (interleukin 1 receptor associated kinase 1)
- KIF22 (kinesin family member 22)
- LTF (lactotransferrin)
- MAPK8 (mitogen-activated protein kinase 8)
- MBTPS2 (membrane bound transcription factor peptidase, site 2)
- MIF (macrophage migration inhibitory factor)
- MIR183 (microRNA 183)
- MIR451A (microRNA 451a)
- MYD88 (MYD88 innate immune signal transduction adaptor)
- NFKB1 (nuclear factor kappa B subunit 1)
- NGF (nerve growth factor)
- NIPAL4 (NIPA like domain containing 4)
- NLRC3 (NLR family CARD domain containing 3)
- NOD2 (nucleotide binding oligomerization domain containing 2)
- NTRK1 (neurotrophic receptor tyrosine kinase 1)
- PAX6 (paired box 6)
- PLEC (plectin)
- PNPLA1 (patatin like domain 1, omega-hydroxyceramide transacylase)
- POLH (DNA polymerase eta)
- POLR2B (RNA polymerase II subunit B)
- PROX1 (prospero homeobox 1)
- RNA18SN5 (RNA, 18S ribosomal N5)
- S100A8 (S100 calcium binding protein A8)
- SAT1 (spermidine/spermine N1-acetyltransferase 1)
- SIGIRR (single Ig and TIR domain containing)
- SPINT2 (serine peptidase inhibitor, Kunitz type 2)
- TAT (tyrosine aminotransferase)
- TGM1 (transglutaminase 1)
- THBS1 (thrombospondin 1)
- TLR2 (toll like receptor 2)
- TLR4 (toll like receptor 4)
- TLR9 (toll like receptor 9)
- TMSB4X (thymosin beta 4 X-linked)
- TNF (tumor necrosis factor)
- TP63 (tumor protein p63)
- TREM1 (triggering receptor expressed on myeloid cells 1)
- VEGFA (vascular endothelial growth factor A)
- VEGFC (vascular endothelial growth factor C)
- XPA (XPA, DNA damage recognition and repair factor)
- XPC (XPC complex subunit, DNA damage recognition and repair factor)

Gene list: Keratitis
